# attention deficit-hyperactivity disorder

Organism: Homo sapiens
Source: GenCC gene-disease validity submissions

Shown not to apply (1):
- DRD5 (dopamine receptor D5): no known disease relationship (unknown, Labcorp Genetics (formerly Invitae)) PMID:27480019

Identifier: MONDO:0007743
